# Clinodactyly of the 2nd finger

Organism: Homo sapiens
Source: Human Phenotype Ontology gene annotations

Genes with this phenotype in their diseases (10):
- ALPK3 (alpha kinase 3): cardiomyopathy, familial hypertrophic 27 (OMIM:618052, 1/1)
- CHSY1 (chondroitin sulfate synthase 1): Temtamy preaxial brachydactyly syndrome (ORPHA:363417, occasional)
- CSGALNACT1 (chondroitin sulfate N-acetylgalactosaminyltransferase 1): skeletal dysplasia, mild, with joint laxity and advanced bone age (OMIM:618870, 1/2)
- ERI1 (exoribonuclease 1): spondyloepimetaphyseal dysplasia, Guo-Campeau type (OMIM:620663, 1/1)
- FOXP2 (forkhead box P2): 7q31 microdeletion syndrome (ORPHA:251061, occasional)
- HNRNPR (heterogeneous nuclear ribonucleoprotein R): neurodevelopmental disorder with dysmorphic facies and skeletal and brain abnormalities (OMIM:620073, 2/4)
- IFT140 (intraflagellar transport 140): short-rib thoracic dysplasia 9 with or without polydactyly (OMIM:266920, 1/1)
- KNSTRN (kinetochore localized astrin (SPAG5) binding protein): Combined immunodeficiency with facio-oculo-skeletal anomalies (ORPHA:221139, frequent)
- MED12 (mediator complex subunit 12): FG syndrome type 1 (ORPHA:93932, occasional)
- PIK3CD (phosphatidylinositol-4,5-bisphosphate 3-kinase catalytic subunit delta): Combined immunodeficiency with facio-oculo-skeletal anomalies (ORPHA:221139, frequent)

Identifier: HP:0040022
Synonyms: Second finger clinodactyly
Parent terms: is a Deviation of the 2nd finger; is a Finger clinodactyly
